Organism: Homo sapiens
Source: miEAA, NPInter mature

microRNAs (11):
hsa-miR-199a-5p, hsa-miR-19b-1-5p, hsa-miR-493-5p, hsa-miR-5195-3p, hsa-miR-143-3p, hsa-miR-186-3p, hsa-miR-130b-3p, hsa-miR-199b-5p, hsa-miR-488-3p, hsa-miR-892c-3p, hsa-miR-145-3p

microRNA set: ST7
